Organism: Homo sapiens
Source: HGNC gene groups

Members (9):
- PTGDR
- PTGDR2
- PTGER1
- PTGER2
- PTGER3
- PTGER4
- PTGFR
- PTGIR
- TBXA2R (thromboxane A2 receptor)

Gene group: Prostaglandin receptors
Identifier: HGNC group 207
Parent terms: subgroup of Lipid like receptors
